Set: CSRP3-AS1
Species: Homo sapiens
Database: Enrichr library lncHUB lncRNA Co-Expression
Set type: genes whose expression correlates most with the named gene across public RNA-seq samples
Resource: https://amp.pharm.mssm.edu/lnchub/

Genes (100):
WDR76, SKA1, ESCO2, FEN1, KIF4A, ZDHHC13, SKA3, STIL, CDCA8, GINS1, RACGAP1, EZH2, KIF11, NUSAP1, DEPDC1, NCAPG, RCC1, MELK, MCM3, SGO1, SASS6, CKAP2L, ARHGAP11A, BUB1, ZWINT,
E2F8, UBE2C, MFSD11, SMC4, KIF24, CENPK, HASPIN, MTFR2, MCM2, NCAPH, NEK2, CDT1, MKI67, NDC1, CENPI, KIFC1, RUMY2, PCLAF, CDCA5, RFC3, KIF15, RUMY3, KIF18A, CDC25C, POLE2,
GTSE1, AURKB, CCNB2, TK1, MAD2L1, PTBP1, CEP55, PRC1, RUMY1, SRSF2, PLK1, BUB1B, KIF20B, TCF19, KIF18B, TROAP, ECT2, ESPL1, RAD54L, TRIM59, H2AX, RRM2, AURKA, PLK4, KIF23,
CDKN3, CCNA2, POLQ, LMNB1, TPX2, POC1A, SPC25, MCM6, BORA, TTK, IQGAP3, POLA2, CDC20, UBE2T, HMMR, RUMY4, PCNA, E2F1, KIF20A, ASF1B, CDK1, OIP5, CCNB1, KIF2C, CCNF
